single-stranded 3'-5' DNA helicase activity
Sus scrofa, Gene Ontology annotations

Catalysis of the reaction: ATP + H2O = ADP + phosphate, in the presence of single-stranded DNA; drives the unwinding of the DNA helix in the direction 3' to 5'.

Identifier: GO:1990518
Parent terms: is a single-stranded DNA helicase activity; is a 3'-5' DNA helicase activity
Aspect: molecular function
Evidence codes: IEA electronic annotation

Genes annotated directly (2):
- HELQ (helicase, POLQ like): enables, IEA
- DHX9 (DExH-box helicase 9): enables, IEA
